# aryldialkylphosphatase activity

Organism: Macaca mulatta
Source: Gene Ontology annotations
Aspect: molecular function
Evidence codes: IBA biological aspect of ancestor; IEA electronic annotation

Catalysis of the reaction: aryl dialkyl phosphate + H2O = dialkyl phosphate + an aryl alcohol.

Genes annotated directly (1):
- PON1 (paraoxonase 1): enables, IBA; IEA

Identifier: GO:0004063
Synonyms: aryltriphosphate dialkylphosphohydrolase activity
Parent terms: is a phosphoric triester hydrolase activity
